Organism: Homo sapiens
Source: Harmonizome dataset GO Molecular Function Annotations 2015
Set type: molecular function

Genes (196):
ACE2 ACHE ACVR1 ADCYAP1R1 AGTR2 ANG AP2B1 AP2M1 APBA1 APBA2 APBA3 APBB1 APBB2 APBB3 APOA1 APOE AVPR1A AVPR1B AVPR2 AZGP1 BABAM2 BACE1 BCHE BDKRB1 BRAP
C2CD2L CABP1 CALCR CALR CCKAR CD1A CD1B CD1C CD1D CD1E CD209 CD74 CEMIP CLEC4M CLSTN1 CLTA CLTB CMA1 CMKLR2 COL25A1 CRHBP CRHR1 CRIP1 CSNK1D CSNK1G2
CST3 CTSV DHCR24 DLGAP3 ECE1 EDNRB ERCC3 FBXO2 FFAR4 FURIN GALR1 GALR2 GALR3 GCGR GHR GHRHR GHSR GIPR GNRHR GPR149 GPR22 GPR37 GPR37L1 GPX1 GPX4
GSAP GSS GSTM1 GSTM2 GSTM3 GSTM4 HCRTR1 HCRTR2 HFE HLA-DPA1 HLA-DPB1 HLA-DQB1 HLA-DRA HLA-DRB1 HLA-DRB3 HLA-DRB5 HLA-E HLA-F HLA-G IDE IGF1R INHBA INSR ITGB1 ITM2B
ITM2C KCNIP2 KDELR1 KDELR2 KDELR3 KISS1R KPNA1 KPNA2 KPNA3 KPNB1 LANCL1 LDLRAD3 LDLRAP1 MAML1 MAPK8IP2 MAS1 MC3R MC4R MGST1 MME MR1 MRGPRX2 NFKBIA NKTR NLN
NMUR2 NOD2 NPBWR1 NPBWR2 NPFFR1 NPFFR2 NPR1 NPR2 NPR3 NR1H4 NUP98 OLFM1 OPRD1 OPRK1 OPRL1 OPRM1 OXTR PCSK5 PEX19 PEX5 PEX5L PEX7 PGGT1B PIK3R1 PPIA
PPIB PPIC PPID PPIE PPIF PPIG PPIH PRLR PTGDR2 PTGES PTGES2 PTH1R QRFPR RAET1E RAET1G RAET1L RPS6KB1 RPS6KB2 RXFP2 SLC7A5 SLC7A8 SLC7A9 SORL1 SRP14 SRP54
SRP68 SSTR1 SSTR2 SSTR3 SSTR4 SSTR5 TAP1 TAPBP TGFB2 THOP1 TLR2 TLR6 TM2D1 TMEM158 TNPO1 TNPO2 TPP1 TUBB3 ULBP1 ULBP2 ULBP3

Set: peptide binding
Interacting selectively and non-covalently with peptides, any of a group of organic compounds comprising two or more amino acids linked by peptide bonds. (Gene Ontology, GO_0042277)
Link: http://amigo.geneontology.org/amigo/term/GO:0042277
